Organism: Homo sapiens
Source: DSigDB
Evidence: PubChem bioassay activity

Targets (6):
- AR (androgen receptor): Ratio Potency (uM) 0.346654 uM; Potency 1.7499 uM; AR Potency (uM) 2.75005 uM; Potency 2.7501 uM
- CYP19A1 (cytochrome P450 family 19 subfamily A member 1): Potency 0.5448 uM; Potency 3.8846 uM
- ESR1 (estrogen receptor 1): Potency 69.0782 uM
- HSPB1 (heat shock protein family B (small) member 1): Ratio Potency (uM) 30.8956 uM
- RXRA (retinoid X receptor alpha): Potency 6.3096 uM
- VDR (vitamin D receptor)

Compound: Captafol
